sclera
Danio rerio, ZFIN single-gene phenotypes, by affected structure or process

Multi-tissue structure that composes the opaque fibrous outer layer of the eye.

Identifier: ZFA:0005563
Parent terms: is a anatomical entity; is a multi-tissue structure; part of eye
Aspect: zebrafish anatomy

Genes whose perturbation gives this phenotype (3):
- abcc6a (ATP binding cassette subfamily C member 6a): (ossification increased process quality) abcc6a<zf3476/zf3476> (AB) ZDB-PUB-210103-1; (ossification increased process quality) abcc6a<zf3475/zf3475> (AB) ZDB-PUB-210103-1
- lrpap1 (low density lipoprotein receptor-related protein associated protein 1): (morphology) lrpap1<zf3843/zf3843> ZDB-PUB-221021-3; (collagen fibril organization decreased process quality) lrpap1<zf3843/zf3843> ZDB-PUB-221021-3
- lum (lumican): (posterior region decreased thickness) WT + MO1-lum ZDB-PUB-100621-26; (anterior region decreased thickness) WT + MO1-lum ZDB-PUB-100621-26; (decreased amount) AB/TU + MO1-lum ZDB-PUB-210311-8; 3 more
